GO term: alkaline phosphatase activity
Species: Rattus norvegicus
Database: Gene Ontology annotations
Description: Catalysis of the reaction: a phosphate monoester + H2O = an alcohol + phosphate, with an alkaline pH optimum.
Identifier: GO:0004035
Parent terms: is a phosphatase activity
Aspect: molecular function
Evidence codes: IBA biological aspect of ancestor; IDA direct assay; IEA electronic annotation; ISO sequence orthology; TAS traceable author statement

Genes annotated directly (5):
- Akp3 (alkaline phosphatase 3, intestine, not Mn requiring): enables, IDA PMID:15885097; IEA; IBA
- Alpg (alkaline phosphatase, germ cell): enables, IEA; IBA; ISO
- Alpi (alkaline phosphatase, intestinal): enables, TAS PMID:11015594; IDA PMID:15885097; IDA PMID:2155025; IDA PMID:24076154; 3 more
- Alpl (alkaline phosphatase, biomineralization associated): enables, TAS PMID:3422431; IDA PMID:3472490; IEA; IBA; 1 more
- Alpp (alkaline phosphatase, placental): enables, IEA; IBA; ISO

Shown not to apply (2):
- Cilp2 (cartilage intermediate layer protein 2): enables, ISO
- Cilp (cartilage intermediate layer protein): enables, ISO
